Organism: Homo sapiens
Source: Human Phenotype Ontology gene annotations

Genes with this phenotype in their diseases (1):
- HSD11B1 (hydroxysteroid 11-beta dehydrogenase 1): cortisone reductase deficiency 2 (OMIM:614662, 2/2)

Phenotype: Low tetrahydrocortisol (THF) plus 5-alpha-THF/tetrahydrocortisone (THE) ratio
The relative concentration of tetrahydrocortisol plus 5-alpha-tetrahydrocortisol relative to that of tetrahydrocortisone is below the lower limit of normal.
Identifier: HP:6000185
Parent terms: is a Abnormality of circulating cortisol level
